LACTACYSTIN
Homo sapiens, Probes & Drugs

Targets (21):
- PSMA5 (proteasome 20S subunit alpha 5): biochemical pActivity 6.59
- PSMB7 (proteasome 20S subunit beta 7): biochemical pActivity 6.59
- PSMB8 (proteasome 20S subunit beta 8): biochemical pActivity 6.59
- PSMA8 (proteasome 20S subunit alpha 8): biochemical pActivity 6.59
- PSMB4 (proteasome 20S subunit beta 4): biochemical pActivity 6.59
- PSMB3 (proteasome 20S subunit beta 3): biochemical pActivity 6.59
- PSMA2 (proteasome 20S subunit alpha 2): biochemical pActivity 6.59
- PSMA6 (proteasome 20S subunit alpha 6): biochemical pActivity 6.59
- PSMA1 (proteasome 20S subunit alpha 1): biochemical pActivity 6.59
- PSMB10 (proteasome 20S subunit beta 10): biochemical pActivity 6.59
- SF3B3 (splicing factor 3b subunit 3): cellular pActivity 5.46
- PSMB2 (proteasome 20S subunit beta 2): biochemical pActivity 5.49
- PSMB1 (proteasome 20S subunit beta 1): biochemical pActivity 6.59
- PSMA3 (proteasome 20S subunit alpha 3): biochemical pActivity 6.59
- PSMB6 (proteasome 20S subunit beta 6): biochemical pActivity 6.59
- PSMA7 (proteasome 20S subunit alpha 7): biochemical pActivity 6.59
- PSMB9 (proteasome 20S subunit beta 9): biochemical pActivity 6.59
- PSMA4 (proteasome 20S subunit alpha 4): biochemical pActivity 6.59
- RORC (RAR related orphan receptor C): biochemical pActivity 6.55
- PSMB11 (proteasome subunit beta 11): biochemical pActivity 6.59
- PSMB5 (proteasome 20S subunit beta 5): biochemical pActivity 5.8; cellular pActivity 6.43
